LOC441178
Homo sapiens, LncTarD

Negatively regulated targets (1):
- ROCK1 (Rho associated coiled-coil containing protein kinase 1): Oral squamous cell carcinoma, transcriptional regulation, cell migration(-);cell invasion(-); Squamous cell carcinoma, cell invasion(-);cell migration(-); PMID 30364063
